Organism: Pseudomonas aeruginosa PAO1
Source: Gene Ontology annotations
Aspect: molecular function
Evidence codes: IBA biological aspect of ancestor; IDA direct assay

Genes annotated directly (1):
- spuE: enables, IDA PMID:22300763; IBA

Genes annotated directly: enables, IBA (11):
- PA0203 (ABC transporter)
- PA0295 (polyamine binding protein)
- PA0323 (ABC transporter)
- PA0602 (ABC transporter)
- PA0604 (ABC transporter)
- PA1410
- PA2592
- PA2711
- PA4985 (hypothetical protein)
- potD (polyamine ABC transporter substrate-binding protein PotD)
- spuD (putrescine ABC transporter substrate-binding protein SpuD)

GO term: spermidine binding
Binding to spermidine, N-(3-aminopropyl)-1,4-diaminobutane.
Identifier: GO:0019809
Parent terms: is a polyamine binding; is a cation binding
